Phenotype: increased cardiac muscle cell glucose uptake
Species: Mus musculus
Database: Mouse Genome Informatics, Mammalian Phenotype annotations of single-gene genotypes
Description: increased ability of the cells of the heart muscle to take in glucose
Identifier: MP:0030018
Synonyms: enhanced cardiac cell glucose uptake; enhanced heart cell glucose uptake; improved cardiac cell glucose uptake; improved heart cell glucose uptake; increased heart cell glucose uptake
Parent terms: is a abnormal cardiac muscle cell glucose uptake; is a increased muscle cell glucose uptake

Genes whose perturbation gives this phenotype (7):
- Cd36 (CD36 molecule): Cd36<tm1Mfe>/Cd36<tm1Mfe> PMID:12746501
- Epm2a (epilepsy, progressive myoclonic epilepsy, type 2 gene alpha): Epm2a<tm1Kzy>/Epm2a<tm1Kzy> PMID:21493628
- Fabp3 (fatty acid binding protein 3, muscle and heart): Fabp3<tm1Bin>/Fabp3<tm1Bin> PMID:10224224
- Lmbrd1 (LMBR1 domain containing 1): Lmbrd1<tm1.1Ntum>/Lmbrd1<+> PMID:24078630
- Plin5 (perilipin 5): Plin5<tm1Macl>/Plin5<tm1Macl> PMID:27376234
- Txnip (thioredoxin interacting protein): Txnip<tm1.1Rlee>/Txnip<tm1.1Rlee> PMID:17916779
- Thrb (thyroid hormone receptor beta): Thrb<tm1.1Syc>/Thrb<tm1.1Syc> PMID:15304375
